# protein carbonylation variant

Organism: Caenorhabditis elegans
Source: WormBase phenotype annotations

Animals exhibit variations in the covalent modification of one or more native amino acid side chains in proteins to carbonyl derivatives such as an aldehyde or ketone.

Genes whose perturbation gives this phenotype (2):
- ctl-2 (Peroxisomal catalase 1): (allele) WBPaper00006515
- ctl-1 (Catalase-2): (allele) WBPaper00006515

Further genes annotated to more specific terms (3):
clk-1 Y54G11A.22 Y54G11A.24

Identifier: WBPhenotype:0002272
Parent terms: is a protein modification variant
Child terms with annotated genes: protein carbonylation increased (5)
